# RPL32

Organism: Saccharomyces cerevisiae
Source: YeastEnrichr library GO Biological Process 2018
Set type: genes annotated to a Gene Ontology biological process

Genes (68):
RPS9A, RPS26B, RPS13, SSA1, RPL13A, RPL19B, RPS28A, RPL24A, RPL35B, RPS0A, RPS21A, RPS16A, RPL37A, RPS16B, SRO9, RPS27A, SSZ1, RPL26A, RPL14A, RPS12, RPS15, RPS28B, RPL36A, RPS21B, RPL35A,
RPL14B, RPL24B, RPL39, RPL41B, AFG3, RPL36B, RPL40B, SSB1, RPL13B, RPL42A, RPL38, RPS0B, RPL19A, SSB2, RPL23A, SUP35, RPL41A, RPS14A, RPL6B, RPP0, RPL26B, RPP2B, RPP2A, RPL42B, RPL40A,
RPS29B, RPS29A, RPL37B, RPS31, RPL6A, RPS27B, RPS14B, RPS17B, GIR2, RPL12B, MRPL6, TRM7, RPL23B, RPL11B, RPL11A, RPL12A, TIF34, RPS17A
